# lymphangioleiomyomatosis

Organism: Danio rerio
Source: Alliance of Genome Resources disease annotations
Evidence codes: IEA electronic annotation

A lung disease that is characterized by progressive cystic destruction of the lung and lymphatic abnormalities, frequently associated with renal angiomyolipomas.

Associated genes (22):
- rictorb (RPTOR independent companion of MTOR, complex 2b): marker via orthology, IEA based on RICTOR (Hsa)
- rictora (RPTOR independent companion of MTOR, complex 2 a): marker via orthology, IEA based on RICTOR (Hsa)
- stat3 (signal transducer and activator of transcription 3 (acute-phase response factor)): marker via orthology, IEA based on STAT3 (Hsa)
- srfa (serum response factor a): implicated via orthology, IEA based on SRF (Hsa)
- cpt1aa (carnitine palmitoyltransferase 1Aa (liver)): marker via orthology, IEA based on CPT1A (Hsa)
- tsc1b (TSC complex subunit 1b): implicated via orthology, IEA based on TSC1 (Hsa)
- cpt1ab (carnitine palmitoyltransferase 1Ab (liver)): marker via orthology, IEA based on CPT1A (Hsa)
- tsc2 (TSC complex subunit 2): implicated via orthology, IEA based on TSC2 (Hsa)
- esr1 (estrogen receptor 1): marker via orthology, IEA based on ESR1 (Hsa)
- slc16a1a (solute carrier family 16 member 1a): marker via orthology, IEA based on SLC16A1 (Hsa)
- acss2 (acyl-CoA synthetase short chain family member 2): marker via orthology, IEA based on ACSS2 (Hsa)
- cpt1a2b (carnitine palmitoyltransferase 1A2b): marker via orthology, IEA based on CPT1A (Hsa)
- tsc1a (TSC complex subunit 1a): implicated via orthology, IEA based on TSC1 (Hsa)
- glsa (glutaminase a): marker via orthology, IEA based on GLS (Hsa)
- mmp9 (matrix metallopeptidase 9): marker via orthology, IEA based on MMP9 (Hsa)
- glsb (glutaminase b): marker via orthology, IEA based on GLS (Hsa)
- stat1b (signal transducer and activator of transcription 1b): marker via orthology, IEA based on STAT1 (Hsa)
- cpt1a2a (carnitine palmitoyltransferase 1A 2a): marker via orthology, IEA based on CPT1A (Hsa)
- slc16a1b (solute carrier family 16 member 1b): marker via orthology, IEA based on SLC16A1 (Hsa)
- gapdh (glyceraldehyde-3-phosphate dehydrogenase): marker via orthology, IEA based on GAPDH (Hsa)
- srfb (serum response factor b): implicated via orthology, IEA based on SRF (Hsa)
- stat1a (signal transducer and activator of transcription 1a): marker via orthology, IEA based on STAT1 (Hsa)

Identifier: DOID:3319
Synonyms: LAM; lung lymphangioleiomyomatosis; lymphangioleiomyomatoses; lymphangiomyomatoses; lymphangiomyomatosis; pulmonary lymphangioleiomyomatosis
Parent terms: is a perivascular epithelioid cell tumor; is a lung disease; is a Lymphangiomyoma
